MPO Gene-Phenotype Associations
Organism: Mus musculus (genes given as human orthologs)
Source: Harmonizome
observed phenotypes of transgenic mice collected from mouse phenotyping studies

## increased circulating ghrelin level
greater than the normal blood concentration of the peptide hormone produced mainly by P/D1 cells lining the fundus of the stomach and epsilon cells of the pancreas that normally stimulates hunger and serves as a potent stimulator of growth hormone from the anterior pituitary gland (Mammalian Phenotype Ontology, MP_0011612)
Genes: CORT, CSHL1, GNAS, HTR2C, SST

## absent peritoneal vaginal process
absence of the peritoneal diverticulum in the embryonic lower anterior abdominal wall that traverses the inguinal canal (Mammalian Phenotype Ontology, MP_0009218)
Genes: HOXA10

## increased gastric adenocarcinoma incidence
Genes: A4GNT, LZTS1, TGFB1

## wolffian duct degeneration
a retrogressive impairment of function or destruction of the transient embryonic drainage tubes of the embryonic kidney (mesonephric tubules) that empty into the cloaca and later develop into the ductus deferens in the male (Mammalian Phenotype Ontology, MP_0009074)
Genes: EMX2, PAX2

## decreased response to stress-induced hyperthermia
reduction or absence of the expected increase in core body termperature in response to stress or anticipatory anxiety (Mammalian Phenotype Ontology, MP_0010167)
Genes: CBX7, DRD1, DRD2, MCHR1, SESN3, SOCS7

## impaired contractility of ileal smooth muscle
inability or reduced ability of the ileal smooth muscle to shorten or to develop increased tension (Mammalian Phenotype Ontology, MP_0000742)
Genes: CHRM3

## increased right ventricle peak pressure
increase in the difference between right ventricular systolic and diastolic pressures (Mammalian Phenotype Ontology, MP_0008776)
Genes: NPPA

## abnormal short term spatial reference memory
anomaly in the short-term memory for spatial location information that is established during the first few minutes after training or an encounter at that location (Mammalian Phenotype Ontology, MP_0008431)
Genes: CAMK2A, CYP19A1, LDLR, LRRC7

## kidney papillary hypoplasia
underdevelopment or reduced size, usually due to a reduced number of cells, of the apex of the renal pyramid that normally projects into a calyx (Mammalian Phenotype Ontology, MP_0011565)
Genes: ADAMTS1, AGT, CRIM1, FGF7, REN

## small salivary gland
reduced size of the saliva-secreting glands of the oral cavity (Mammalian Phenotype Ontology, MP_0000618)
Genes: KISS1, NKX3-1

## increased purkinje cell number
greater than normal number of neuronal cells that are located in the interface of the molecular and granular layers of the cerebellar cortex (Mammalian Phenotype Ontology, MP_0000879)
Genes: ATP2B2, CRYBB2, KCNJ6

## abnormal tear production
an anomaly in the amount of fluid produced in the eye (Mammalian Phenotype Ontology, MP_0020218)
Genes: AIRE, ID3, IDNK, NFKBIZ, NRTN

## decreased trophectoderm cell proliferation
Genes: KAT8, KLF5, PTPN11

## decreased fetal cardiomyocyte proliferation
reduced ability of the differentiating cardiac muscle cell population to undergo expansion by cell division (Mammalian Phenotype Ontology, MP_0011395)
Genes: CHD7, FENDRR, GATA4, TXNRD2, YWHAE

## absent nk cells
absence of lymphocytes that can spontaneously kill a variety of target cells without prior antigenic activation via germline encoded activation receptors, and also regulate immune responses via cytokine release and direct contact with other cells (Mammalian Phenotype Ontology, MP_0008046)
Genes: ID2, IKZF1, IL15, IL2RG, IL6, JAK3

## abnormal x-y chromosome synapsis during male meiosis
an anomaly in the process in which the side by side pairing and physical juxtaposition of X and Y chromosomes is created at the metaphase plate, usually resulting in incorrect sex chromosome disjunction (Mammalian Phenotype Ontology, MP_0011751)
Genes: TERB1, HFM1, M1AP, SPO11

## mullerian duct degeneration
a retrogressive impairment of function or destruction of the transient embryonic drainage tubes of the embryonic kidney (mesonephric tubules) that empty into the cloaca and in the female develop into the oviducts, uterus, and vagina (Mammalian Phenotype Ontology, MP_0006426)
Genes: PAX2

## abnormal trigeminal motor nucleus morphology
any structural anomaly of the group of motor neurons innervating the muscles of mastication (Mammalian Phenotype Ontology, MP_0000911)
Genes: CNTFR, GRID2, SOD2

## glomerular capillary congestion
obstruction of the normal flux of blood within the renal glomerular capillaries (Mammalian Phenotype Ontology, MP_0011433)
Genes: PECAM1

## absent neuronal precursor cells
absence of the neuroblast embryonic cells that develop into nerve cells or neurons (Mammalian Phenotype Ontology, MP_0004949)
Genes: NKX2-8, SMO

## decreased qrs amplitude
reduction in the size (height or maximum displacement) of the largest-amplitude portion of the ECG, caused by currents generated when the ventricles depolarize prior to their contraction, suggesting ventricular excitation defects (Mammalian Phenotype Ontology, MP_0010394)
Genes: EYA3, FOXP2, GJA1, SGCD

## increased embryonic neuroepithelial cell proliferation
increase in the expansion rate of the cells of the embryonic neuroepithelium by cell division (Mammalian Phenotype Ontology, MP_0012705)
Genes: AMBRA1, SCUBE1, TP53BP2

## increased glioma incidence
greater than the expected number of tumors that arise from glial cells, non-neuronal cells of the nervous tissue, occurring in a specific population in a given time period (Mammalian Phenotype Ontology, MP_0010278)
Genes: SPTBN1

## disorganized photoreceptor inner segment
derangement of the pattern of the photoreceptor region which contains the machinery of the cell (mitochondria, golgi, endoplasmic reticulum, etc) and where opsin molecules are assembled and passed to be part of the outer segment region (Mammalian Phenotype Ontology, MP_0008581)
Genes: ARL6, BBS1, CLCN2, OAT, RHO, RP1

## abnormal vestibular hair cell physiology
anomalies in processes pertinent to the integrated function of the sensory epithelium of the maculae and cristae in the membranous labyrinth of the inner ear (Mammalian Phenotype Ontology, MP_0004438)
Genes: ATP2B2, CLRN1, MYO1C, SCARB2

## decreased purine-nucleoside phosphorylase activity
reduced ability to catalyze the reaction: purine nucleoside + phosphate = purine + alpha-D-ribose 1-phosphate (Mammalian Phenotype Ontology, MP_0011597)
Genes: PNP

## small sacral vertebrae
reduced size of any or all of the bony segments of the spine located posterior to the lumbar vertebrae and anterior to the caudal vertebrae (Mammalian Phenotype Ontology, MP_0004657)
Genes: CPAP, CHUK, ROR2

## increased circulating bicarbonate level
elevated concentration of inorganic salts that contain the -HCO3 radical in the circulation, which are an important factor in regulating the pH of the blood (Mammalian Phenotype Ontology, MP_0003016)
Genes: BSND, EDN2, OXGR1, SLC26A4

## increased facial tumor incidence
greater than the expected number of neoplasms on the face, usually in the form of a distinct mass, in a specific population in a given time period (Mammalian Phenotype Ontology, MP_0008018)
Genes: SMARCB1

## abnormal retinal melanin granule morphology
any structural anomaly of the pigment particles in the retina (Mammalian Phenotype Ontology, MP_0010192)
Genes: KXD1, PMEL

